MP_ABNORMAL_BONE_STRENGTH
Mus musculus, MSigDB 2026.2.Mm, Mammalian Phenotype Ontology

change in the ability of bone to endure the application of force without yielding or breaking

Exact source: MP:0001542

Members (75):
Adipoq, Ager, Akr1a1, Alpl, Ano5, Bbx, Calca, Cav1, Ccr2, Cd14, Chad, Clcn7, Cldn18, Clec11a, Col12a1, Col1a1, Col1a2, Creb3l1, Csf1, Csf1r, Ctsk, Dnmt3a, Ebf2, Esr1, Esr2,
Fam20c, Fam210a, Fgf23, Fgfr3, Frzb, Fzd9, Gja1, Glrb, Gt(ROSA)26Sor, Gulo, Hax1, Id1, Il10, Inpp5d, Isg15, Klf10, Lgals3, Lrp4, Lrp5, Ly6a, Mecom, Mir188, Mvk, Myog, Ncor2,
Notum, Phf20, Phospho1, Pls3, Ppard, Ppib, Rab33b, Runx3, Serpinf1, Sfrp4, Slc24a3, Slc38a10, Snx10, Sost, Sparc, Spns2, Stim1, Suco, Tent5a, Thra, Tlr4, Tnfrsf11b, Uros, Wnt16, Zmpste24
